Organism: Homo sapiens
Source: ChEA3 tissue library, other lower GI
Content: genes co-expressed with the factor in samples of this tissue

Co-expressed genes (300):
TMA16, CWF19L2, METAP2, TBCA, CEBPZ, PRP4K, WDR70, CBX3, FRG1, MRPL1, NSA2, FAM133B, UPF3B, SNRPB2, PUM3, NRDE2, RSRC2, CCDC59, TCEAL9, CCDC174, RSBN1L, NMT2, WBP4, FRG1HP, NSRP1,
CFAP36, FSAF1, NOP58, EMX2, CMSS1, DDX18, MAPK9, AHI1, YAF2, SNRNP27, SYF2, CINP, TSLIG1, EIF2S2, SNRPD1, RSRC1, RPAIN, DDX50, KNOP1, EIF5B, MPLKIP, IFT20, PET100, TMA7, EIF3J,
TDG, CIRSR, RPS27L, PDCD5, ZCCHC9, RPL32P3, INO80B, MRPS21, RPL34, BEX3, POLR2I, PPP2R3C, COMMD6, MRPL57, GTF2H5, MRPL48, YTHDC1, CFDP1, NDUFV3, PFDN4, HMGXB4, PSMD14, ERICH1, NKAP, DDX21,
COX6C, RBM8A, PFDN1, SPAG16, DARS1, SEM1, SUMO2, SNRPD3, MITD1, EMC3, CETN2, UQCC2, NDUFA3, SNRPF, ELOB, RAB13, ATP5IF1, MESD, SCNM1, IQCK, H4C3, LARP7, RPL36AL, RAD51C, DDX46,
NDUFA2, MRPS33, TMSB4XP4, LSM7, DNAJC19, NAA38, STMP1, ATP5MF, IMMP1L, SREK1IP1, RBM34, RBMX2, IFT22, RPL38, NDUFAF3, PIN4, TRMT10B, HSPBP1, SOX4, SPATS2, PHPT1, ENY2, ZNHIT3, TMEM258, PFDN5,
MAGOHB, MED31, PBDC1, RBX1, RPS29, NDUFS5, CCDC34, TTF1, DPY30, EIF3CL, ZNHIT1, CETN3, TOMM7, KRTCAP2, SPCS2, SNU13, NDUFAF2, TIMM44, COXFA4, POLR2L, TOMM5, GPATCH4, TMEM161B, WWOX, NME6,
NDUFB2, MPHOSPH6, DYNC1I2, BORCS7, SRRM1, UXT, DPM3, PDAP1, UQCC5, TMEM18, RP11-449H3.3, ZCCHC10, MRPS15, UQCR10, RPP21, COX7C, SEC61G, PMS2P1, UPF3A, SURF6, DDX10, SEC11A, SSBP1, LYAR, IFT43,
ATP5MG, UQCRQ, ZRSR2, ZCRB1, S100A13, TAF11, BRD3, GPATCH11, NDUFA12, ZNF90, SDCCAG8, NDUFC1, ARB2A, MRPL55, ATP5MJ, UQCR11, TMEM223, ROMO1, PSMG4, RRP15, C12orf57, NHP2, RFC1, OTUB1, ATP5ME,
PIGP, MORN2, ZMAT2, NKAPD1, POLR1C, TRMT112, MEAF6, OST4, PAM16, RPL26L1, COIL, SERF1B, MTDH, TMEM107, PSMD9, DYNC1LI1, U47924.6, MRPL52, ACYP1, GARRE1, LSM5, RPL36, RPS28, RPP30, MRPL33,
PTRHD1, AC016739.2, LSM3, POLR2J3, MRNIP, NDUFB11, PFDN2, NME3, EMC4, ACOT13, ENDOV, PDCD11, FKBP2, ABCF1, CFAP300, UQCRH, COPS9, TIMM8B, UPF2, PTRH2, NUP85, DPCD, RPL37, C1orf35, WDR54,
MED19, MAGOH, MRPL40, ORAI2, C15orf40, SSR4, NDUFB8, LDLRAD2, FAM229B, SRP14, SPACA9, STX8, SFI1, VPS28, RNASEK-C17orf49, RSBN1, POLB, SF3B6, TCTN1, ZBTB8A, NEDD8, TRAPPC4, TRAPPC5, POLR1G, EIF4E2,
THOC7, HARS1, RWDD1, NDUFS8, RPF1, CHCHD1, XPNPEP3, NDUFA13, POLR2F, USE1, NDUFB7, SLC27A5, H3-3A, FAU, NBDY, UBXN11, HMGN3, DDX27, SELENOH, MRPL22, SNRPE, COX7A2, GNL3L, PHF20, RPL22

Transcription factor: ZC3H8 (zinc finger CCCH-type containing 8)
